GO term: dehydrodolichyl diphosphate synthase complex
Species: Caenorhabditis elegans
Database: Gene Ontology annotations
Description: A protein complex which is capable of dehydrodolichyl diphosphate synthase activity.
Identifier: GO:1904423
Parent terms: is a polyprenyl diphosphate synthase complex
Aspect: cellular component
Evidence codes: IBA biological aspect of ancestor; IEA electronic annotation

Genes annotated directly (2):
- F37B12.3 (ditrans,polycis-polyprenyl diphosphate synthase): part of, IEA; IBA
- T01G1.4 (Alkyl transferase): part of, IBA
